Organism: Homo sapiens
Source: Enrichr library PFOCR Pathways 2023
Set type: genes read from a pathway figure of a published paper
Resource: https://pfocr.wikipathways.org/

Genes (21):
ACACA ACAT2 ACAT3 ACLY ACSS2 CREM FAS FASN FDPS IDI1 LPIN1 LSS MVD MVK PMVK RXRA SCAP SESN2 SOD1 SOD2 SREBF1

Gene set: PMC3907060 F4
Study: PMC3907060
